# ookinete

Organism: Homo sapiens
Source: Harmonizome dataset TISSUES Text-mining Tissue Protein Expression Evidence Scores
Set type: tissue
Association: protein-tissue associations from automated text-mining of biomedical literature
Measurement: association by text-mining

A motile zygote in various protozoans (as the malaria parasite). (BRENDA Tissue and Enzyme Source Ontology, BTO_0004857)

Genes (60):
NEK4 TMEM131 SSRP1 FMNL1 IGHV3-30 VWF PGM2 SPAG11A SPAG11B CD99 KDELR1 NEK2 TMOD4 PSAT1 GPLD1 PSENEN KLHL2 NOX5 FZD2 RGMB NDUFA1 NANP SALL1 HMGB2 CDC20
SLK TSPO DROSHA CALR PCSK6 ANPEP DHX9 NPC2 DDX19B PRDX6 PRDX1 PPP1R14A SERPINA5 CS ADSL CNOT2 LY96 PLA2G2A PRF1 EIF4E GYPE LPO LGALS7 TPO MMP8
TUBA1A PLG DDC MMP14 CBX5 CALM3 CALM2 CALM1 LGALS1 DLL1
